NAT10
Homo sapiens, Enrichr library BioPlex 2017

Set type: proteins that physically interact with the named protein or belong to its complex
Resource: http://bioplex.hms.harvard.edu/

Genes (15):
FGF8, GPATCH4, H1-6, MECP2, NOL10, NOL12, RPL18A, RPS11, RPS14, RPS2, RPS8, RRP8, THUMPD1, ZNF169, ZNF512
